Intraalveolar nodular calcifications
Homo sapiens, Human Phenotype Ontology gene annotations

Identifier: HP:0006514
Parent terms: is a Ectopic calcification; is a Abnormal pulmonary alveolar system morphology

Genes with this phenotype in their diseases (1):
- SLC34A2 (solute carrier family 34 member 2): pulmonary alveolar microlithiasis (OMIM:265100)
